# PMC4907486-ppat.1005660.s014.xlsx-WA314ΔYopM Vs WA314 6H up-Associated Gene Name

Organism: Homo sapiens
Source: Enrichr library Rummagene signatures
Set type: gene sets mined from supplementary tables of open-access papers
Resource: https://rummagene.com/

Labelled up (317):
CTSK, SH3PXD2A, SUFU, UTS2R, PIK3IP1, RIMS3, P2RX5, CYP2S1, PNPLA3, ARHGEF17, GABARAPL1, APMAP, GCLC, GLG1, SLC4A11, L3MBTL3, MST1L, RDH11, TOB1, USP54, SUSD1, MST1, TDP1, TMEM107, POLR2A,
SLC26A6, DIP2A, DIRAS1, TNFRSF10D, BCL2L11, PAQR7, C2CD2, RETREG2, SLC6A6, NECTIN1, DEPDC7, NATD1, C2CD3, ZNF354C, TIPE1, FAM53C, CLMN, ABTB1, EFNA4, NOMO3, PCDHGC3, CELSR2, GPRIN3, BRD8, ITGA11,
PLEKHM3, CMTM4, DPEP2, SPATA7, NUP85, MRTFB, PCNT, CHD7, INSR, ADORA3, SPIRE2, DIPK1A, FRMD6, SEC16A, GSPT2, MMP15, COL7A1, ACP6, TIMP2, TTLL4, ASB2, GABARAPL3, FAM117B, MYLK, DPYSL3,
CYTIP, CNGA1, VWCE, GGCX, PER1, NMT2, GPR162, DYRK1B, RNF125, CCDC127, UNC5B, PCDHGB5, CTSF, TMEM44, LGR4, SAP130, SIK2, SLC29A2, DNAAF9, SPINT1, TNFRSF10A, SNX29, TMEM143, MAST3, CALCOCO1,
MYRF, B4GAT1, APP, TSPAN12, KCNK6, NOMO1, ING4, MEGF8, TACC2, TNFRSF10B, ZMYM3, RELL2, SH2B1, FRY, NOTCH3, NNAT, HERC1, MARCHF6, TRIM62, GOLGA2, ITGAE, HORMAD1, KLC4, HERC2, RNF103,
MXD4, LYPD3, TPCN1, SLC25A29, RPA1, FAM131B, ARMCX2, SPARC, USP22, ASF1A, SPTAN1, SHMT1, WBP1, LMBR1L, AMIGO1, CAPN5, CBX7, LUZP1, TP53BP1, HHAT, RBM4B, PBXIP1, MTA3, IRF6, ATG9A,
MEX3B, ARHGAP17, HSPG2, PCSK5, BBS12, BBS2, L3MBTL1, TMEM71, PCOLCE, CTIF, STARD7, ACBD4, ERC1, LRP1, HROB, ZBTB18, SQLE, CHD4, MIEF2, CFP, GOLGB1, MPPE1, MTOR, PDCD4, KCNA2,
COQ10A, PSAP, OSCP1, EVI2B, PHOSPHO1, NDRG2, CYB561A3, VSIG10, HDGFL2, ZDHHC7, SLC36A1, WFS1, UBE4B, WDR91, TMEM9, BOK, SEC14L1, QRICH1, GABARAP, WBP1L, MAN2B2, FN3K, ATG16L2, DENND5B, ANGEL1,
PALLD, SEL1L3, DDB1, ZZEF1, TMEM94, SQSTM1, PLCXD1, BPNT1, SESN1, ZCCHC2, BTD, TNFRSF10C, MAP3K14, SLC44A1, TXNIP, DBP, CPQ, AFMID, PPOX, ASPH, BLTP2, CD99L2, SPTBN2, BLCAP, HASPIN,
RBL2, OTUB2, RAB11FIP4, MAST4, PNPLA7, NOMO2, SLC46A3, MAP1A, FGFRL1, TMEM164, HLA-DMA, PGD, CCDC125, MYCL, RNASE6, NCKAP1L, PAPLN, IP6K1, ZER1, NOS1AP, PODNL1, DZANK1, RAB11FIP1, CXCR4, SFXN2,
SLC9A6, SEMA6C, DYRK2, DLG5, CNNM3, RCBTB2, INKA2, FLNB, FOXO4, RTN3, KDM5B, IL27RA, NFIA, TSPAN15, CRIM1, MS4A7, RETREG3, CD59, PAQR4, KLHDC2, FDXR, PDGFC, WDR33, BDH1, TMEM138,
PDK2, LPAR1, FZD7, APLP2, SLITRK4, RASAL1, TMUB2, PCYOX1, EEPD1, MEGF9, KIF3C, ATRN, CHD6, PLCD1, SEC22B, ATG2A, SNX29P2, TMEM59, IKZF2, ATP9A, TMEM243, DNM3, BRI3BP, CYP51A1, MYCLP1,
PRKD2, TEF, MEGF6, MLEC, FUCA1, P2RX6, GLCCI1, FAM13A, SLC25A20, LRRK2, STXBP1, SLC35E3, ABHD4, RND1, OSBPL2, ATXN1, ATOSA

Study: PMC4907486
